mucositis
Caenorhabditis elegans, Alliance of Genome Resources disease annotations

A gastrointestinal system disease that is characterized by painful inflammation and ulceration of the mucous membranes lining the digestive tract.

Identifier: DOID:0080178
Synonyms: mucositides
Parent terms: is a gastroenteritis; is a mouth disease
Evidence codes: IEA electronic annotation

Associated genes (2):
- pcn-1 (Proliferating cell nuclear antigen): marker via orthology, IEA based on Pcna (Rno)
- unc-51 (Serine/threonine-protein kinase unc-51): implicated via orthology, IEA based on Ulk1 (Rno)
